Kinase: WNK1 (WNK lysine deficient protein kinase 1)
Organism: Homo sapiens
Source: KEA3, PhosphoSitePlus 2021 library
Content: substrates from PhosphoSitePlus

Substrates (5):
OXSR1, PCF11, SLC12A6, STK39, WNK1
